Compounds and their targets, Probes & Drugs
Organism: Homo sapiens

PD218927: KMO (biochemical pActivity 5.24)
PD218488: KMO (biochemical pActivity 5.32)
JM-6: KMO (biochemical pActivity 5.4)
PD246700: KMO (biochemical pActivity 6.0)
PD076052: KMO (biochemical pActivity 6.05); KYNU (biochemical pActivity 4.0)
WAY-614689: KMO (biochemical pActivity 6.62)
FCE-28833: KMO (biochemical pActivity 6.7)
PD217218: KMO (biochemical pActivity 6.9)
Ro 61-8048: KMO (biochemical pActivity 7.43)
UPF 648: KMO (biochemical pActivity 7.55); BNA4 (biochemical pActivity 7.13)
UPF-648: KMO (biochemical pActivity 7.7)
ICX5600020: KMO (biochemical pActivity 7.72)
PD128067: KMO (biochemical pActivity 8.49; cellular pActivity 6.77)
GSK366: KMO (biochemical pActivity 8.7; cellular pActivity 8.5)
GSK180: KMO (inhibitor; biochemical pActivity 8.2; cellular pActivity 5.7)
GSK065: KMO (inhibitor; biochemical pActivity 9.45; cellular pActivity 8.0)
PD232211: KMT2A (biochemical pActivity 4.0)
squalene: KMT2A (biochemical pActivity 4.05)
WAY-635941: KMT2A (biochemical pActivity 4.05)
PD232236: KMT2A (biochemical pActivity 4.05)
PD233779: KMT2A (biochemical pActivity 4.05); MEN1 (biochemical pActivity 4.05); RORC (biochemical pActivity 4.7)
Acetyldinaline: KMT2A (biochemical pActivity 4.05); RAB9A (biochemical pActivity 5.8); NR1I2 (cellular pActivity 4.55)
PD226641: KMT2A (biochemical pActivity 4.1); MEN1 (biochemical pActivity 4.1); FFP (biochemical pActivity 4.3)
WAY-638137: KMT2A (biochemical pActivity 4.15)
WAY-381922: KMT2A (biochemical pActivity 4.15)
PD231523: KMT2A (biochemical pActivity 4.15)
ML059 Analog: KMT2A (biochemical pActivity 4.15); IMPA1 (biochemical pActivity 4.55); MEN1 (biochemical pActivity 5.75)
WAY-301686: KMT2A (biochemical pActivity 4.15); IMPA1 (biochemical pActivity 5.5); ALDH1A1 (biochemical pActivity 4.4)
PD232006: KMT2A (biochemical pActivity 4.15); MEN1 (biochemical pActivity 4.15); L3MBTL1 (biochemical pActivity 4.65)
PD227040: KMT2A (biochemical pActivity 4.15); PKM (biochemical pActivity 4.8)
PD231256: KMT2A (biochemical pActivity 4.15); RAB9A (biochemical pActivity 6.25); NPC1 (biochemical pActivity 6.55)
WAY-345957: KMT2A (biochemical pActivity 4.2)
PD228356: KMT2A (biochemical pActivity 4.2)
WAY-297294: KMT2A (biochemical pActivity 4.2); MEN1 (biochemical pActivity 4.9)
PD232215: KMT2A (biochemical pActivity 4.2); MEN1 (biochemical pActivity 5.05)
BENZOYLPAS: KMT2A (biochemical pActivity 4.2); PYK (biochemical pActivity 4.75); PKM (biochemical pActivity 4.4)
WAY-352026: KMT2A (biochemical pActivity 4.25); AMPC (biochemical pActivity 6.25)
NITROBLUE TETRAZOLIUM: KMT2A (biochemical pActivity 4.25); MEN1 (biochemical pActivity 4.25); RORC (biochemical pActivity 4.75)
AKLOMIDE: KMT2A (biochemical pActivity 4.3)
ZOLMITRIPTAN: KMT2A (biochemical pActivity 4.3)
